cell migration to the midline involved in heart development
Danio rerio, Gene Ontology annotations

The orderly movement of a cell toward the midline that contributes to the progression of the heart over time.

Identifier: GO:0003318
Parent terms: is a cell migration involved in heart development
Child terms with annotated genes: cardioblast migration to the midline involved in heart rudiment formation (5); cardioblast migration to the midline involved in heart field formation (4)
Aspect: biological process
Evidence codes: IMP mutant phenotype

Genes annotated directly (3):
- cemip2 (cell migration inducing hyaluronidase 2): involved in, IMP PMID:21896630
- s1pr2 (sphingosine-1-phosphate receptor 2): acts upstream of or within, IMP PMID:25997406
- sphk2 (sphingosine kinase 2): acts upstream of or within, IMP PMID:25997406

Further genes annotated to more specific terms (7):
- pdgfaa (platelet-derived growth factor alpha polypeptide a)
- pdgfra (platelet-derived growth factor receptor, alpha polypeptide)
- ednrab (endothelin receptor type Ab)
- fn1a (fibronectin 1a)
- tdgf1 (teratocarcinoma-derived growth factor 1)
- vegfaa (vascular endothelial growth factor Aa)
- spns2 (SPNS lysolipid transporter 2, sphingosine-1-phosphate)
